# metal resistance: increased (manganese(2+))

Organism: Saccharomyces cerevisiae S288C
Source: Saccharomyces Genome Database phenotype annotations

Genes whose perturbation gives this phenotype (77):
- ADE57 (bifunctional aminoimidazole ribotide synthase/glycinamide ribotide synthase): null, systematic mutation set PMID:22457822
- ATP5 (F1F0 ATP synthase subunit 5): null, systematic mutation set PMID:22457822
- BGL2 (glucan 1,3-beta-glucosidase): null, classical genetics, manganese(II) sulfate (1.75mM), increased resistance to Mn2+ relative to wt PMID:37068877
- BLM10 (proteasome activator BLM10): null, systematic mutation set PMID:22457822
- BOL2 (Bol2p): null, systematic mutation set PMID:22457822
- COA1 (Coa1p): null, systematic mutation set PMID:22457822
- CPR7 (peptidylprolyl isomerase CPR7): null, systematic mutation set PMID:22457822
- CSF1 (Csf1p): null, systematic mutation set PMID:22457822
- CVM2 (Cvm2p): null, systematic mutation set PMID:22457822
- EGD2 (Egd2p): null, systematic mutation set PMID:22457822
- ELO3 (fatty acid elongase ELO3): null, systematic mutation set PMID:22457822
- ERD1 (Erd1p): null, systematic mutation set PMID:22457822
- ERG3 (C-5 sterol desaturase): null, systematic mutation set PMID:22457822
- FRA1 (aminopeptidase P): null, systematic mutation set PMID:22457822
- GGA2 (phosphatidylinositol 4-phosphate-binding protein): null, systematic mutation set PMID:22457822
- GRX7 (glutathione-disulfide reductase GRX7): null, systematic mutation set PMID:22457822
- GTF1 (glutamyl-tRNA(Gln) amidotransferase subunit F): null, systematic mutation set PMID:22457822
- HDA1 (histone deacetylase HDA1): null, systematic mutation set PMID:22457822
- HDA2 (Hda2p): null, systematic mutation set PMID:22457822
- HDA3 (Hda3p): null, systematic mutation set PMID:22457822
- IMP21 (Imp21p): null, systematic mutation set PMID:22457822
- KRE28 (Kre28p): null, systematic mutation set PMID:22457822
- LDB18 (Ldb18p): null, systematic mutation set PMID:22457822
- MAM3 (Mam3p): null, systematic mutation set PMID:22457822
- MDM32 (Mdm32p): null, systematic mutation set PMID:22457822
- MGM1 (dynamin-related GTPase MGM1): null, systematic mutation set PMID:22457822
- MGM101 (Mgm101p): null, systematic mutation set PMID:22457822
- MNN9 (mannosyltransferase complex subunit MNN9): null, systematic mutation set PMID:22457822
- MRPL10 (mitochondrial 54S ribosomal protein uL15m MRPL10): null, systematic mutation set PMID:22457822
- MRPL37 (mitochondrial 54S ribosomal protein mL54 MRPL37): null, systematic mutation set PMID:22457822
- MRPL6 (mitochondrial 54S ribosomal protein uL6m MRPL6): null, systematic mutation set PMID:22457822
- MSL1 (U2 snRNP complex subunit MSL1): null, systematic mutation set PMID:22457822
- NEM1 (Nem1-Spo7 phosphatase catalytic subunit NEM1): null, systematic mutation set PMID:22457822
- NRP1 (Nrp1p): null, systematic mutation set PMID:22457822
- NYV1 (Nyv1p): null, systematic mutation set PMID:22457822
- PAN6 (pantoate--beta-alanine ligase PAN6): null, systematic mutation set PMID:22457822
- PHO3 (acid phosphatase PHO3): null, classical genetics, manganese(II) sulfate (1.75mM), increased resistance to Mn2+ relative to wt PMID:37068877
- PHO87 (SPX domain-containing inorganic phosphate transporter): null, systematic mutation set PMID:22457822
- PHO91 (Pho91p): null, classical genetics, increased resistance to Mn2+ PMID:36753030
- PMR1 (Ca(2+)/Mn(2+)-transporting P-type ATPase PMR1): reduction of function, classical genetics PMID:27230379
- PMT1 (dolichyl-phosphate-mannose-protein mannosyltransferase PMT1): null, systematic mutation set PMID:22457822
- PPM1 (leucine carboxy methyltransferase): null, systematic mutation set PMID:22457822
- QDR2 (cation transporter): null, systematic mutation set PMID:22457822
- RPS12 (40S ribosomal protein eS12 RPS12): null, systematic mutation set PMID:22457822
- RRG1 (Rrg1p): null, systematic mutation set PMID:22457822
- RRT7 (Rrt7p): null, systematic mutation set PMID:22457822
- RSM23 (mitochondrial 37S ribosomal protein mS29 RSM23): null, systematic mutation set PMID:22457822
- RSM7 (mitochondrial 37S ribosomal protein uS7m RSM7): null, systematic mutation set PMID:22457822
- RTG2 (Rtg2p): null, systematic mutation set PMID:22457822
- RTT103 (Rtt103p): null, systematic mutation set PMID:22457822
- SAP190 (Sap190p): null, systematic mutation set PMID:22457822
- SDD1 (Sdd1p): null, systematic mutation set PMID:22457822
- SGO1 (Sgo1p): null, systematic mutation set PMID:22457822
- SHR5 (Shr5p): null, systematic mutation set PMID:22457822
- SLM5 (asparagine--tRNA ligase SLM5): null, systematic mutation set PMID:22457822
- SLS1 (Sls1p): null, systematic mutation set PMID:22457822
- SRV2 (adenylate cyclase-binding protein): null, systematic mutation set PMID:22457822
- SSE1 (adenyl-nucleotide exchange factor SSE1): null, systematic mutation set PMID:22457822
- SUR2 (sphingosine hydroxylase): null, systematic mutation set PMID:22457822
- SYG1 (Syg1p): null, systematic mutation set PMID:22457822
- TIP41 (Tip41p): null, systematic mutation set PMID:22457822
- TUF1 (translation elongation factor Tu): null, systematic mutation set PMID:22457822
- UBP1 (ubiquitin-specific protease UBP1): null, systematic mutation set PMID:22457822
- VCX1 (Vcx1p): unspecified, classical genetics PMID:24185995
- VPS9 (guanine nucleotide exchange factor VPS9): null, systematic mutation set PMID:22457822
- VTC1 (Vtc1p): null, systematic mutation set PMID:22457822
- VTC3 (vacuolar transporter chaperone): null, systematic mutation set PMID:22457822
- VTC4 (Vtc4p): null, systematic mutation set PMID:22457822; null, classical genetics PMID:34070801
- VTC5 (Vtc5p): null, systematic mutation set PMID:22457822
- YCK1 (serine/threonine protein kinase YCK1): null, systematic mutation set PMID:22457822
- YHR180W (uncharacterized protein): null, systematic mutation set PMID:22457822
- YIL054W (uncharacterized protein): null, systematic mutation set PMID:22457822
- YLL044W: null, systematic mutation set PMID:22457822
- YLR001C (uncharacterized protein): null, systematic mutation set PMID:22457822
- YOR199W: null, systematic mutation set PMID:22457822
- YOR200W: null, systematic mutation set PMID:22457822
- ZEO1 (Zeo1p): null, systematic mutation set PMID:22457822

Parent terms: is a metal resistance: increased
